positive regulation of skeletal muscle tissue growth (GO:0048633)
Homo sapiens, miEAA, GO Annotations indirect mature

microRNAs (3):
hsa-miR-34a-5p, hsa-miR-335-5p, hsa-miR-130b-3p
